Organism: Xenopus tropicalis
Source: Alliance of Genome Resources disease annotations
Evidence codes: IEA electronic annotation

Associated genes (1):
- cpamd8 (C3 and PZP-like, alpha-2-macroglobulin domain containing 8): implicated via orthology, IEA based on CPAMD8 (Hsa)

Disease: anterior segment dysgenesis 8
An anterior segment dysgenesis that has material basis in homozygous or compound heterozygous mutation in the CPAMD8 gene on chromosome 19p13.
Identifier: DOID:0080613
Synonyms: ASGD8
Parent terms: is a autosomal recessive disease; is a anterior segment dysgenesis
